Organism: Homo sapiens
Source: Probes & Drugs

Targets (47):
- ALDH1A1 (aldehyde dehydrogenase 1 family member A1): biochemical pActivity 4.8
- ALOX12 (arachidonate 12-lipoxygenase, 12S type): biochemical pActivity 4.4
- APEX1 (apurinic/apyrimidinic endodeoxyribonuclease 1): biochemical pActivity 5.3
- CASP1 (caspase 1): biochemical pActivity 4.9
- CASP7 (caspase 7): biochemical pActivity 4.9
- CHRM1 (cholinergic receptor muscarinic 1): biochemical pActivity 4.6
- CYP1A1 (cytochrome P450 family 1 subfamily A member 1): cellular pActivity 7.71
- CYP1A2 (cytochrome P450 family 1 subfamily A member 2): biochemical pActivity 7.7
- CYP2C19 (cytochrome P450 family 2 subfamily C member 19): biochemical pActivity 5.5
- CYP2C9 (cytochrome P450 family 2 subfamily C member 9): biochemical pActivity 4.4
- CYP2D6 (cytochrome P450 family 2 subfamily D member 6 (gene/pseudogene)): biochemical pActivity 5.2
- CYP3A4 (cytochrome P450 family 3 subfamily A member 4): biochemical pActivity 6.8
- DYRK1A (dual specificity tyrosine phosphorylation regulated kinase 1A): biochemical pActivity 6.64
- FFP: biochemical pActivity 4.75
- GAA (alpha glucosidase): biochemical pActivity 4.45
- GMNN (geminin DNA replication inhibitor): biochemical pActivity 5.15
- HBB (hemoglobin subunit beta): biochemical pActivity 4.7
- HIF1A (hypoxia inducible factor 1 subunit alpha): biochemical pActivity 4.9
- HPGD (15-hydroxyprostaglandin dehydrogenase): biochemical pActivity 5.18
- HSD17B10 (hydroxysteroid 17-beta dehydrogenase 10): biochemical pActivity 4.9
- KDM4E (lysine demethylase 4E): biochemical pActivity 4.9
- KIT (KIT proto-oncogene, receptor tyrosine kinase): biochemical pActivity 6.7; cellular pActivity 6.7
- KMT2A (lysine methyltransferase 2A): biochemical pActivity 5.4
- LCK (LCK proto-oncogene, Src family tyrosine kinase): biochemical pActivity 4.73
- LEF: biochemical pActivity 5.15
- LMNA (lamin A/C): biochemical pActivity 4.97
- MAPK1 (mitogen-activated protein kinase 1): biochemical pActivity 5.0
- MAPT (microtubule associated protein tau): biochemical pActivity 4.95
- MEN1 (menin 1): biochemical pActivity 4.75
- MTOR (mechanistic target of rapamycin kinase): cellular pActivity 4.73
- NFKB1 (nuclear factor kappa B subunit 1): biochemical pActivity 5.85
- NFO: biochemical pActivity 5.55
- NPSR1 (neuropeptide S receptor 1): biochemical pActivity 5.0
- NR3C1 (nuclear receptor subfamily 3 group C member 1): cellular pActivity 4.05
- PMP22 (peripheral myelin protein 22): biochemical pActivity 5.12
- POLB (DNA polymerase beta): biochemical pActivity 5.1
- PTBP1 (polypyrimidine tract binding protein 1): biochemical pActivity 4.7
- RECQL (RecQ like helicase): biochemical pActivity 5.0
- RORC (RAR related orphan receptor C): biochemical pActivity 5.15
- SKA: biochemical pActivity 5.52
- SMN1 (survival of motor neuron 1, telomeric): biochemical pActivity 5.25
- STAT6 (signal transducer and activator of transcription 6): biochemical pActivity 4.8
- TDP1 (tyrosyl-DNA phosphodiesterase 1): biochemical pActivity 4.85
- THPO (thrombopoietin): biochemical pActivity 5.0
- TOP2A (DNA topoisomerase II alpha): inhibitor; biochemical pActivity 5.48
- TOP2B (DNA topoisomerase II beta): inhibitor
- TP53 (tumor protein p53): biochemical pActivity 4.95

Compound: Ellipticine
